Organism: Homo sapiens
Source: Harmonizome dataset DepMap CRISPR Gene Dependency
Set type: cell line
Association: gene-cell line associations by sensitivity of cell line to gene knockdown
Measurement: relative cell proliferation

Genes (817):
BACH1, TRIM11, KRTAP19-4, RBPMS, PAX9, CTSG, FCGR3A, SLAMF6, PI3, ZIM3, DPYSL3, ASPA, PDLIM1, ALDH1A2, MLYCD, NIPAL3, BTN3A3, POU4F2, BRINP1, MPZL3, NIN, PNMA2, RFTN1, OLFML2B, FGF7,
TBC1D9, ACADSB, RNF24, VPS13B, OLR1, PCDHB16, KCNS2, S100G, DIPK2B, AGK, TRPM6, CELA2A, GRIA2, CATSPERE, TRIM60, ASCL3, CELA3A, GCKR, CAVIN2, TEX36, CST1, PCP4L1, ZNF562, TOGARAM2, FBN1,
FTSJ1, CALCR, AP2A2, LDHAL6B, MAGOHB, ILKAP, DKKL1, TRIM8, ABHD12B, WIPI1, ZNF654, HOMER2, TAAR1, TUBA3C, ARSD, ARL15, GPR139, VASH2, PDX1, PLSCR3, ENPP3, PROZ, CAPZA1, FAM149B1, SGK2,
KCNG4, IL5RA, CACNA1F, RNF150, GOLPH3, DENND1B, GJA1, APLF, IDNK, ZC3HAV1, F9, ZSWIM2, FOS, MAN2B2, CLN8, TMEM229B, MKKS, PCSK5, IFNGR2, SWT1, B4GALT5, ZNF433, CASP14, CIDEB, SPMIP5,
TGFB2, ZKSCAN8, CADM1, ACKR4, ADRA1A, FLI1, KPNA4, SCARA3, ZNF630, MOXD1, RNF182, ZNF251, SSTR1, KIF13A, AMZ2, TXNDC17, RP9, GTPBP2, GLB1L, PCDH12, KCNT2, CTIF, HPX, ZNF513, GRIN2C,
IFIT1B, ZUP1, NIBAN1, OSBPL2, PRSS55, DNAH6, DHRS1, SLC16A12, RPGRIP1, ZG16B, TRIM69, RSAD2, GABARAP, C1QTNF6, ZNF132, CHMP4C, TPPP2, PDC, C10orf71, TBCEL, FN3K, SECTM1, DIAPH3, KBTBD3, CCNI,
APLN, ZNF418, MMP14, BDNF, HR, C7, CST4, FOXI1, C12orf57, KLF17, UBE2D4, C4orf51, IL9R, PLA2G2A, RNF212B, KCNU1, ZMYM2, EQTN, AKR1D1, CLHC1, BNIP3, SCGB1D2, CPLX2, ZNF816, KLHL30,
HMCN1, TEX13B, SZRD1, TANC2, MCM9, PRSS21, CPA5, STMND1, AMTN, PPP1R14D, IMPG2, ABRAXAS1, SGMS1, SVIL, PHF10, PROP1, NIT2, GALNT15, CALD1, AFMID, MAOB, ZNF605, CCDC7, DEFB121, LIX1,
PGPEP1L, TEX264, SPHK1, TRMT9B, CITED2, OCM, MLANA, RFPL2, RESP18, ATXN7L3B, PHACTR2, ZNF707, KIAA0930, ADGRA1, PPP4R3B, CPSF7, HID1, ELOA2, GYPA, MROH2B, ALLC, RAB37, TRIM54, NOVA1, VDAC3,
PNPLA3, CYP27C1, TMTC4, CLCN4, SFXN3, PDLIM3, TMEM132B, FCGR2B, BLTP3B, MYH6, HDAC9, LPCAT3, C1orf116, ESAM, HS3ST3A1, ZNF157, LMOD1, IGSF5, PCMTD2, SMYD4, PLA2G4C, COL11A1, TACR1, XKR9, HSPA2,
CRISP2, CARD16, SOHLH2, FAR2, FSCB, A1BG, KISS1, RALGAPA1, H2BC17, TP53I3, THBS4, KLHL38, DNAJC10, DUOX1, PIGC, PLIN3, SGCZ, BTC, NKX2-2, GPR174, MALL, RIPOR2, HCN1, DEFB119, RASGRF2,
ARHGAP31, DDX43, DIP2A, POPDC3, SLC12A1, KRTAP19-2, GRHL3, CYP1A1, PCP2, USP26, UBE4B, SERPINC1, UNC5D, DSTN, RGS10, F11, CIB4, IFT54, PRDM5, UBQLNL, NOTO, TSPAN11, RNF223, TOMM5, MMD2,
FAM177A1, GTPBP1, DLEU7, FBXL16, ACSL6, ATRAID, GLP1R, SOCS5, ZNF699, SLC22A13, OPRK1, ETFDH, NR1I2, MGAT5B, CTSL, GNG7, MYO1G, APBB1, MYO16, IREB2, PLEC, PHF23, ENTPD7, LIAT1, PTGDR,
BCL2L12, SELENOT, PPP1R21, GRAMD4, MBLAC1, POLE4, SAMSN1, RLN2, HTR2C, ITK, MIOX, TMEM216, D2HGDH, JRKL, PHYH, RNASE13, CCN6, PRKCZ, KIRREL3, ZNF212, PRKCH, HOXD13, MYOM3, GAL3ST2, STARD6,
NDRG1, AIRE, GPATCH2, VEZF1, PDIA3, PRKD1, NECAP1, ACO1, AKTIP, PNMA8B, KCND2, PCDHB15, ZNF250, SLC17A2, MAGI3, ALPG, SLC25A30, FADS6, PHF11, STOML3, MAP3K7CL, ZZZ3, PEAR1, SCLY, ZNF511,
CCDC27, ARHGAP15, NRCAM, FANCI, CFAP221, RBM44, SERPINE3, ZNF460, NPHS2, PWWP3A, RNASE9, TMEM18, PSD3, FAM124B, LRRC4C, SERINC1, KRTAP5-5, PALLD, ARHGAP10, LRRN1, CXCL1, FANCB, DAGLB, ZNF585B, SLURP2,
PID1, TPST2, LIN7A, GABRB1, CACNA1B, RNF216, BRCC3, ALKBH8, ZNF627, CENPO, TIPE3, LCA5, PROKR1, TARS3, OLIG2, SLC5A2, SMS, SIRAL1, MAGEA1, TEAD2, FOXB2, TRDN, SNCB, LGALS3, ZNF17,
SEMA4A, FAM184B, MPHOSPH8, MDM4, CBS, SLC28A3, MED15, HSF5, NNMT, PATE3, RNF183, ZFYVE27, DHX35, PTPRN2, LRIT1, CPEB1, KANK1, CCDC158, CDK5R2, MINAR2, FUS, OTOP2, P2RY10, ACD, PSG8,
NTNG2, FGF1, MYOCD, MFRP, DPYSL5, SPATC1L, EGF, CEP63, HORMAD1, ZNF311, TMEM176A, TEX2, SYNE2, TMEM178B, CALB2, KIAA0753, MIF4GD, LRP1, NOD1, CLDN6, CRHBP, SREK1IP1, DBH, TMEM52B, SLC38A11,
LTC4S, MATN2, ERLIN1, CTSE, CEND1, ZNF710, SLC19A2, IFT27, TYR, SHC3, DNAAF9, TMC8, ENTR1, RIPK3, FAM20A, PTGES3, ZNF470, HYAL4, KRTAP19-7, NFASC, CEMP1, SPIDR, IER3IP1, ZBTB37, SEC11C,
ZNF91, IL17C, CGAS, SLC24A5, SPMAP2, DYTN, KCNK9, TAS2R5, ANKRD44, CSTL1, TMEM89, FSCN1, ALKAL1, MAPRE3, JARID2, FAM25A, MME, ATP5MC2, ARMCX5, CLRN3, TSGA13, FBXL18, SEC14L4, PPM1D, H3C7,
ZBTB33, HSPA13, STAP1, TAGLN2, CYP11B1, DNAJC19, CFAP95, HMCES, NPEPL1, STXBP2, ZDHHC14, SDR16C5, PEX5, CAPS2, NDUFAF2, FLNC, OSBPL10, CDH24, USP18, TMCO6, F2, ZNF213, AP1S2, YPEL3, INSM2,
TMT1B, ZDHHC23, CCL20, TBK1, GLB1L2, FIBCD1, GABRB3, LRP2BP, GZMA, CDK20, MPDZ, CDKN2AIP, RALGAPA2, NXT2, ELL2, ERCC6, CTH, TTC39B, C5orf34, NIPAL4, CHKB, COIL, ZNF211, PICALM, EIF4H,
JAML, CRYZL1, ASNSD1, LYPLAL1, GZMH, IMPA1, TANC1, MAGEB3, IGDCC3, SOCS6, PREPL, HPF1, MAP7, SURF2, UQCR11, IL15, VCF2, FER, TANGO2, KDM4C, LMNA, CYP7A1, TMEM92, SSX1, SLC25A28,
NLRC4, CERKL, LRFN5, NR4A3, MEP1B, RPTN, ZSCAN22, ACTL9, KL, STRADB, KATNBL1, SUSD6, ARFIP1, POU3F4, MS4A12, CX3CR1, BCL7C, ANXA1, LRRN2, CCDC89, OSBPL6, ZNF143, NEXN, PROS1, HM13,
ZNF532, VSTM2A, PROM1, ACTR1B, HAAO, DAPK1, VTI1B, DPEP1, C6orf58, ARFGAP1, PXDN, HSPB3, SUMO1, CNOT12, ZNF322, TSLIG3A, KATNIP, SYT1, POLE3, LTBP1, EXO1, ARHGAP36, ELMOD3, NEK5, SOX30,
MFNG, TBX6, PRKG2, LTB4R, MIER2, SLC39A14, XKRX, PARVG, LYPD1, PDIA2, CENPQ, CACNA1C, CYSLTR1, BLTP2, TSLIG3B, SULT1A2, DNAJB6, C1QB, MBD3L1, HOXA2, PCDHB7, PDLIM2, PCDHB2, KRTAP11-1, ASXL3,
KRTAP19-1, TBC1D16, SPINK2, HSF2BP, CDHR5, ZNF225, SLC26A3, MAPK1IP1L, BICD2, PTK2B, GPA33, KTN1, ZFP3, SPO11, PGBD1, KIF4B, PRG4, MFAP2, LDHA, CCDC169, LDLRAD4, GATAD2A, HAGH, TWSG1, GJA10,
IGLON5, MYO3A, SH3RF2, PLAAT4, F13A1, KIF19, PLA1A, FXYD4, SCN10A, GPR101, HES1, SCRG1, GGA2, SPCS1, CYRIB, ZAR1L, RRBP1, MEF2A, LCE3A, SLC25A37, XRCC1, HUNK, ZNF154, LY6G6C, GLRX3,
PTPRH, HTR3A, CCK, RHPN1, FKBPL, EFHD1, TOLLIP, HRG, HCK, CEP97, C1orf21, CCDC74B, DNER, BCKDK, ISG15, SORD, KIAA2013, TMEM44, ADH6, SLC25A38, AASS, PPP1R3A, UGT1A7, VOPP1, FZD4,
MEDAG, WWC2, TRIB3, EEF1A2, GPHN, NBEAL1, IFIT5, PIP5K1B, FXYD6, ADAD2, TAX1BP3, IFT46, DCP2, ADCY4, RASSF2, S100A14, EXPH5, MAS1L, GCA, OCM2, PIK3R4, UBFD1, LAGE3, BIN3, CLEC5A,
ELOF1, SLC6A8, KANSL1L, MOB3B, ASAP3, CARTPT, TPGS1, HSPB7, ENKUR, THRSP, PARP11, TECTA, PIP5K1C, MC1R, JPT1, UGT2A3, ITGAX, LBR, CENPP, PAOX, H2AC25, NKAIN2, SNAI3, TPST1, USP34,
DBNL, HDGFL1, CATSPERQ, TRIM22, ADD3, GNA14, USP1, SLC22A15, STARD7, FAM114A2, PADI4, CLRN2, ITPR2, HENMT1, MAF1, ANXA10, CHMP2B

Gene set: ES4
cell line derived from bone (Catalogue of Somatic Mutations In Cancer)
Link: https://depmap.org/portal/cell_line/ACH-002105
